Organism: Homo sapiens
Source: GTRD 20.06
Method: at least one ChIP-seq meta-cluster of the factor in the promoter, -1000 to +100 bp from the transcription start site

Bound genes (2236):
AKR1B1 SLC22A5 CYB561D2 SYF2 NXN PGAP4 DNAL1 BTF3L4 ENSG00000262294 NLRP12 CT70 RASAL2-AS1 THBS3-AS1 ENSG00000181135 RNF213 PBX1 B4GALT6 RAB27A AC007249.1 KCNH4 NDUFAF5 MEPCE RAD9B LINC00635 RN7SKP114
ENSG00000258285 TXNRD1-AS1 ENSG00000232903 ENSG00000258186 COA1 TTLL12 PLIN2 MTA1-DT MORN2 MAP7 TRIP6 AC016405.2 MALSU1 ENSG00000229836 ATXN2L RHNO1 PDZK1IP1 GPR180 SACK1A DPH5 TUT7 FAM50B CCDC91 ZNF212 WDR90
FABP3 DUSP28 TRIM8 LOC124904613 TUSC3 BEAN1 PITX1 PCID2 LOC124904686 SEC14L1 AC087190.2 NFE2L3 DNAJC1 CCT3 AC145285.3 UGGT2 AGBL3 TCERG1 CP WSB1 ZFP3 C6orf62 MIR3165 LYPD5 RPS26
ITGA9-AS1 ENSG00000255326 TTI1 LINC02482 RNF227 VARS1 NDUFS3 HNRNPA0 ENSG00000244560 RLIG1 OPN3 LCORL UCHL3 DPY19L2P2 TCAM1P LIMA1 KCTD14 PAFAH1B2 ZNF8 RNF2 DAPK1 CCDC185 LOC105372988 LTV1 HK1
ARMC6 SCAF4 LOC101927259 CHD9 PDLIM1 CAV2-DT THUMPD3-AS1 MLH1 AC004917.1 APH1B E2F5 ANKRD33BP1 LRRC28 ANKRD54 ZNF460 CCNB1 SUSD1 PSMA1 GALNT14 AXIN1 OLA1 FAM221A AZIN1 IL12A-AS1 KPNA5
AC092279.1 LRRC27 MCM5 SCAPER AGGF1 ZGPAT SAYSD1 MTHFD2L CHST11 URGCP TCTN1 SPTY2D1 HOXC8 ENSG00000244036 ARL16 LINC02098 DRAP1 DCLRE1C ENSG00000272869 CWC25 AL160313.1 MIR4435-2HG GNB4 ENSG00000280987 TMED1
SMURF2 TRPC4AP SUZ12 MIR23A UBE2D2 FBXO10 KLF4 CTSF GDF15 B3GALNT1 RNU5B-1 TRIM7 GNL3L LTBR B4GALT4 INSR APEH TIGD7 MAJIN EIF3L LYRM9 ACE GRK6 MIS18BP1 RHBDD1
ENSG00000267191 ENSG00000246877 ENSG00000276958 ENSG00000237301 ITGA6 ENSG00000219993 LRRC8B TESC AC005912.2 ENSG00000237074 ENSG00000238287 FUT4 ZNF181 NMRAL1 RPS7 CYB561 LRRC61 DONSON MIR1289-1 OPLAH RNF121 EZH1 PAPOLA AL132712.1 HAUS1
IDI2-AS1 NRBF2 KMT2C KBTBD12 NPC1 AFAP1 RAB8A LOC105376060 ADCY4 PLEKHJ1 PFN2 FAH RNF145 MFAP1 DAW1 ENSG00000261130 ZNF48 HSPB1 MIR27A ZFYVE28 ADK SFT2D2 FAM217B MARVELD1 LSM14A
ENSG00000282995 ERCC6L AP001432.1 SMAP1 TGIF1 ZNF223 PPP1R36 EVI5 AKAP11 PHF19 P4HA2 ANKRD40 RIC8B SGCB ROBO4 ENSG00000256566 ALAS1 ENSG00000225513 ESD MKLN1 PPT1 DNPH1 SETMAR LTBP4 LINC01011
KANSL3 TBX20 USP14 GDF5 CLIC4 ADAM15 ABCF3 PHF10 EIF4EBP2 SLC12A2-DT SLC34A1 MUTYH ATXN10 DAGLB MXD1 LBHD1 EBLN3P VDAC3 FNDC3A ENSG00000267166 ENSG00000227036 RAB3GAP1 PTPN21 TMEM108 GALC
NPL CEP250 SLC3A2 SNX21 RFC1 ZNF598 ITGB2 BMERB1 RN7SKP11 RAB11FIP3 RNF4 AC007686.3 ARHGEF33 TOP1 TMEM183A DCUN1D4 MRPL53 ZNF341 C19orf33 AP003068.3 PPIH SETD5 LINC03065 ENSG00000183514 CDIP1
HHEX HSPA4L FBXW4 CHD1L ENSG00000259899 CDC16 TTC36-AS1 APPL2 COA7 MFSD2A AC123595.2 TXNRD1 ENSG00000260352 ZNF331 NTPCR RNF32-DT STRIP1 FGD4 ENSG00000228624 ATP10A THAP12 DDAH1 ZBP1 PBRM1 HELZ
TTC12-DT PSMG3-AS1 WDR35 PLBD1-AS1 LNCOC1 CALM2 IRAK4 ZNF12 BRD4 ENSG00000227110 PNMT FNIP2 SYP GLDC IL32 LCMT2 DENND2D DHDDS NRG2 OSGEPL1 ENSG00000259579 DTX4 CEP131 CMTM3 CSTF2T
IL10RA ENSG00000159239 KHDC1-AS1 SLC9D1 ENSG00000267446 LINC01686 USP28 TJP1 MCTS2 ENSG00000235910 SUGP2 ZYX ANKRD27 LIAT1 MAP3K7CL ZNF214 ENSG00000234494 FAM81A EIF4E3 DHX29 EPB41L5 PSMD9 KIFC1 CEP63 ENSG00000269968
ANKRD13D AL121672.3 HERC4 VRK3 NR1H2 PTAR1 AC084082.1 TCFL5 CDC73 CYTH3 ENSG00000154874 LOC102723324 TMEM25 HACL1 ENSG00000237854 CDKN2D PRORP BMP4 CDCA4 TRIM55 ETFA CRCP CIMIP6 RGS16 KIFC3
EMG1-1 SLC27A2 HNRNPF IDH2 ENSG00000283515 CRYBG2 PIP5KL1 GPC2 ENSG00000159216 ABLIM3 RTN1 ENSG00000251405 MAZ TAF6L LHX6 STARD5 RPL7L1 PCOLCE2 MCAM NAIF1 DUSP2 PITPNA LDHA PEDS1-UBE2V1 MAPK8
TLE3 CANX PAX8 NEDD8 UCP2 TMEM184A MANCR STAG3 NCOA3 YARS2 SRGAP3 IFI16 YJU2B TMEM97 POLI ENSG00000176222 MPPE1 TATDN1 RIOX1 CABLES2 ZNF7 SLC25A15 DSE RNF138 OXA1L
MLXIP MIR4519 IGF2BP2 DERL2 LOC375196 RGCC CCDC112 SUMO2 ELL3 ENSG00000271443 SUGT1P3 DEK PCGF3-AS1 ZNF337-AS1 OAS1 SRSF4 THUMPD3 ARHGEF4 SGK3 TCF24 COX20 ACTR2 SLC25A6 MIDN PTRH2
MFSD1 FJX1 AP000911.1 TRPM7 FSTL3 SH3TC2-DT PARK7 TXNDC11 IFRD1 ASXL2 ADIPOR2 TMEM268 LACC1 NOD1 ENSG00000272523 MIR100HG UBE2M AC104187.1 C2orf42 KIAA1586 AC131235.3 TSPO NGLY1 FTL SLFN13
RBMS1 RPS13 TRA2B ENSG00000279450 TKFC VPS16 DR1 C10orf55 RPS20 AL451007.2 RNU5F-1 WDR36 TDRP FKBP7 PTPMT1 STARD9 MAP4K5 TGFBI ICA1 CLPX STAT3 RNFT1-DT LOC124903667 WWP2 STOM
SFN SPHK1 LY6K CIDECP1 ALG6 RBM4 UBE2D4 DLGAP1-AS3 TEX30 STAB1 CLDN14-AS1 POGK MAEA LINC01779 PUS1 HHAT ARPP19 ENSG00000260274 SRP14 ZNF473 IGFBPL1 GJC1 ENSG00000231566 GNB1L NUDC
NHLRC3 AFF4 MAK16 PGLS-DT SPIDR HERC2P2 HCG18 ATG16L2 ARF4 TIMM8A ENSG00000256950 HMGA1 SPG11 MCMBP PROSER1 SEMA4B MAX TMEM143 LOC101929566 SLC60A2 RNU7-56P THOP1 APOO TIAL1 EIF2B3
AL023881.1 LINC01589 INTS3 TNFRSF1A MPV17L RANBP3-DT Z99572.1 MTHFD1 AOX1 SHROOM3 AP000894.4 KANK1 COPS5 C11orf86 GNB2 CENATAC MICU1 CCDC86 ENSG00000235189 SAMD9L BARD1 SLC49A4 MADD IWS1 VMP1
OSGEPL1-AS1 STRA6 GTF2IRD1 MRPL4 ATP5ME PSMD7-DT SLC8A2 SPINDOC DBNL MYO1B FAM174B SCNN1A SNX30 CEP295 LRRC34 TNKS2-DT SKIDA1 ENSG00000215734 ZNF280C TELO2 SGTA C1orf216 SLC44A1 IFI27L1 LENG8
RBM6 AL160291.1 RAB4A MIR762HG CLDN12 LRATD2 PFKFB3 LOC101929408 ENSG00000260498 UTP25 STON2 ZNF292 AC024651.2 SNAI1 RGMB BDH1 FLII HTATIP2 GDI2 RASSF1 KDELR3 L3MBTL1 TNNC2 RIOX2 NEMF
ENSG00000229582 ENSG00000257379 AC006213.2 CBL BCKDHA DHX8 LINC00665 MEX3D TUBA8 CADM4 CBX7 C15orf40 UBAP2 MAPT ABCB10 ZBTB35 AL353771.1 ENSG00000239944 BLCAP AL360012.1 ZNF3 PALM2 TEX14 KMT2E GNL3
DRAM1 REX1BD CENPF TRMT61A AC007250.1 MPDU1 RP9P LINC02981 MYO19 MSMP ZNF532 NSMCE3 TMEM248 ENSG00000214549 MAP7D3 RPS27AP4 ENSG00000258957 PRIM2 RPRD1B LAMTOR1 RNU2-17P CSTF3 CHCHD1 AL161669.3 SMG1
ENSG00000266929 ABCA17P SH3PXD2B ATXN7L1 CNOT12 HSP90AA1 FBRS LIF-AS1 ENSG00000272104 DCBLD2 U47924.1 LARP1 WEE1 CMTM7 MTLN NSMCE1-DT ZNF692-DT ACACA ZNF75A STMN1 RAMAC CYREN DNAJB12 USP44 MRRF
SAXO5 EPHX4 DUSP7 SKAP1 JARID2 NHLRC1 LYN FOXD3-AS1 ZNF264 ANKRD11 RALGPS1 TRAP1 STRN3 AL034548.1 GXYLT1 KYNU GCFC2 KCNK15 RAB3GAP2 RAD52 ENSG00000258623 ENSG00000225914 RAD21L1 KLC1 PSEN2
ENSG00000148362 MRPL12 RRM2 PGCKA1 CDC42EP1 PALM2AKAP2 TWSG1 GVQW3 NGRN INTS4 EHD1 ENSG00000226355 DENND2B PIGZ ITGB1-DT NAPEPLD NFYB SLC17A5 EPM2A-DT ENSG00000205534 SH3BP2 SLC25A10 C10orf88 ZBTB14 MTMR2
PRMT7 RSL1D1 MORC2-AS1 NEK11 INGX PRP4K FAM53B FAM124A ANP32E UBE2Q2 DGAT2 NUP93-DT AC117383.1 ZNF544 ZNF581 NHLRC2 CIB2 EBNA1BP2 IREB2 PPP1R9A TMA7 RHOBTB1 CHP1 RNU6-863P DSCAML1
ZNF628 PRR13 SF3A2 RN7SL299P HORMAD2 NAA35 Y_RNA SNRPD1 CENPA CEP170 AC002470.1 SLC25A21 TBC1D15 C10orf95-AS1 ARRDC1 PDE3B TRNAU1AP SEPTIN2 MALAT1 DDB1 ERP29 XPO6 TMEM165 LOC105378933 MIRLET7IHG
LINC02321 RMI2 PKP1 OTUD4 ZZZ3 PRIM1 MIR9-3HG NRM ANKRD11-AS2 ITGA3 AL162171.1 EIF2AK4 NOC3L GALT CHN2 MIER2 ANAPC13 TRIM16L CDK20 RNVU1-21 CCDC51 SEC24A ZNF879 CCDC12 ENSG00000156273
LINC01012 SH2D6 PPFIA4 ATP5F1A SIGMAR1 MRPL16 ZNF426-DT OPA1 HAUS6 NEXN GPX1 ACAP3 ENSG00000215452 ENSG00000231770 CLIC1 LINC02577 RPL21P103 ENSG00000231840 RTL10 ENSG00000240875 KLHDC1 AC093702.1 SMAD2 MYO1C CLN5
DERA EIF2B5 IGHVII-49-1 GOLM1 AC008429.3 LOC124904642 RPP25 FAM193B NQO2 ENSG00000262660 RNU6-1276P MBD6 CLTCL1 UQCC1 RAB4A-AS1 AL138831.1 PSMA3 PGLS AL360270.3 RPL31 ENSG00000166272 TPRA1 FAM174C RBM18 HORMAD2-AS1
LOC105371773 L2HGDH REEP2 JPH1 MRPS31 ZNF483 PSMD4 DPP9 AKAP10 DDX10 LUCAT1 AC015726.2 COPS6 NARF-AS2 ENSG00000242147 AC121338.1 ENSG00000273331 RNF103 IRAK3 KRT10 FBXL5 IMPA2 SUPT3H SMC3 RIN3
HM13 STK24 SDF4 ELAC1 EXO5 ENSG00000259003 CCDC122 PSMG3 WDR35-DT LSM14B ATL1 RBM14 SNORA74D MAPKAPK3 NIPAL4 XKR9 GTF3C4 ENSG00000267699 BTG2-DT ASCC2 SMG6 TATDN2 ASB8 CELF2 LSM10
LUC7L3 ENSG00000237879 THOC2 MIR3663 ZNF37A TLCD3B CPNE4 ASPSCR1 JRK ALDOA RCC1 ABCC4 DGUOK SHLD1 AC064836.3 NAGA HPDL APPL1 MST1R OXA1L-DT LOC101928994 DISP2 AC092435.1 COQ8B ZNF781
GINS3 PARN ROCK1P1 SNHG31 LOC124901619 MRPL20 SLCO5A1 ENSG00000260350 ENSG00000239911 ANLN AKT3 SUPV3L1 LINC02980 PCBD1 AC093249.2 LINC02205 BCL2L13 DNAJA2-DT KCNMA1 BMP6 ENSG00000261884 MRFAP1L2 AC107373.2 SNRPB USP4
ARL6 TAF7 MYL6 METTL2B WTAP GSAP SHC1 LENG8-AS1 COX18 SH3BP4 PHF14 NAGLU MFF GGACT DIABLO WHSC1L2P ZNF283 GEMIN5 WARS2-AS1 PITX1-AS1 ZNF514 HMOX2 EDF1 TYK2 CISH
ENSG00000257135 DUSP4 UHRF2 ALG8 ENSG00000273341 LOC100422497 POLR3A ENSG00000278987 IAH1 RRS1 CA12 PRKAR2A-AS1 PGAM5 MIDEAS TSPAN14 KRR1 BTAF1 MYCBPAP TRIM47 SIMC1 MICAL3 ENSG00000237021 SLC60A2-DT LRP12 SMC1B
DNAJA2 DGKE ENSG00000283208 HLCS LINC00881 IP6K1 ENSG00000271938 SNORD54 MGLL LINC01547 ETS2 TUBGCP3 DHTKD1 PIWIL4 SNORD26 RANBP2 CAPG SATB2 ENSG00000244879 HAS2 RNF144A RN7SKP192 PVT1 MBD3 LOC388282
PCIF1 PSG11 PRKCH-AS1 COMMD6 ZNF280D ENSG00000231711 DDX21 RAD50 AL592295.4 MAPK1IP1L CFLAR-AS1 PAFAH2 NXT1 IVNS1ABP AMN1 EIF3M RNF32 ANXA8 GCC1 STX1A H3-3B CTSC HEXA-AS1 SLC2A1 RPL19
CDPF1 TYW2 PTPN20 MAPK13 POMGNT1 RBAK IRAK1BP1 MIMS1 LOC124900275 ADAM9 ARHGDIA SNRNP25 FGFR2 SLC7A5 ENSG00000236519 ENSG00000267764 GLS2 C7orf25 NSUN5 THEM6 TIMM50 FRMD8 GTF3C3 DHX40 RHOT1
ZNF513 DLGAP1-AS6 AC104365.2 ARHGAP45 SPDYA ANKUB1 LINC01703 USP37 SNORD83A GPR176 AC098614.1 PABPN1 CLN6 PDK1 AC128709.1 ENSG00000158169 SFMBT2 ZNF232 RNFT1 SYNJ2BP-COX16 LOC105376805 ENTPD1-AS1 ENSG00000255992 CRLF3 PPHLN1
HSPA2 LOC124901355 LEMD3 C19orf38 ENSG00000215006 HSPBAP1 ATP5MF CCDC137 ATL3 HIRIP3 ENSG00000264057 CSF1 ARFGEF1 C9orf85 STT3B RSRC2 CFAP20 CYRIB FASTKD1 CCDC66 TRIM45 MCM3AP-AS1 GAB2 BEST3 LETMD1
PMS2CL ARAP3 ASTE1 SCAMP5 ERGIC1 AGPS ENSG00000226659 ENSG00000224436 FOXN2 ZNF121 DMKN GSTA4 KIAA0586 HNRNPH1 GSR ENSG00000198948 RASGRF1 PIGH HDHD5-AS1 FADS1 DGCR8 MTA1 EPDR1 AC145207.2 ENSG00000232848
CEBPA-DT ENSG00000261553 MTG2 UBE2E1 NVL RANBP3 SLCO5A1-AS1 BCKDK HMGA2 PPP2R2A JAK3 FABP6 ZNF692 ENSG00000261514 NUP98 IGF2R ENSG00000263627 FICD PDHB ZNF783 PPM1G AL512488.1 SEC24C ZNF485 GNG4
RFX2 MTREX TMEM243 CDS1 NDUFB9 PPAN-P2RY11 NARF ZNF354C LZTFL1 FLG-AS1 FOSL2 S100A2 RABGGTA ZMAT1 GNA13 KRT18 DFFA IFT27 UBE2G2 NUDT16-DT ARFGAP3 IKBKG C17orf67 TRIM59-IFT80 CLCN7
DPH5-DT CCDC25 SYNJ2BP B3GAT3 ENSG00000197182 SKIC2 EOGT CATSPERT HINT3 ENSG00000272662 TXLNA KHSRP ABCB9 DNAAF4-CCPG1 APP LRRC2-AS1 ATIC ENSG00000240429 LSS P2RY6 ZNF79 PARVB ENSG00000254286 ENSG00000275674 ENSG00000237259
RBM14-RBM4 THAP7 MOSPD2 STXBP1 PDCD11 TSPAN1 AHNAK PPP1R3G AC026191.1 AP000757.2 FAM111B SBNO1 RRP1B DCLRE1A PRANCR ENSG00000283299 GRID1-AS2 ZNF566-AS1 SQOR NEDD8-MDP1 LRRC8A DLX6 TOE1 TTC12 CLNS1A
L3MBTL3 GATAD2A LINC02863 RBM3 MYO18A HGH1 ZNF311 TMEM263 UQCC3 STK25 ENSG00000226945 RPS6KA5 POLR1F MORC2 RAB12 ANKRD13A ABCA3 ENSG00000272933 HLF ENSG00000224167 CORO1C MEST LINC03016 CES4A TACC3
PKIG REN TM9SF3 GPATCH8 MIS12 NMT1 CEP120 LHFPL5 ZNF584 TEAD3 ENSG00000280852 TMEM263-DT LY6S-AS1 TMEM14B DDX56 DEPDC7 WDR73 LOC124900530 CSPG5 CEP68 MIR3936HG C12orf56 KRT80 MIR1293 HNF4G
ENSG00000244619 HMCES CASC3 SUGT1P1 HAUS4 ENSG00000261304 KCTD21-AS1 ENSG00000254010 MPLKIP HSPA9 TRMT10C ALDH1A2 RNASEH1 PRPF40B CDK5RAP2 GRAMD1B LZTS1 AC108488.1 DNA2 CEMP1 NRP1 CCDC88C LINC00471 CCDC107 KRAS
CLIP4 ANO10 ZFP3-DT USHBP1 SLC35B3 AL354892.1 ZNF580 SH3TC1 APC CCDC106 TFAP2A UBE2Q1 TGFB2 AARSD1 WFDC3 AMZ2 TK2 ZFAND4 SQSTM1 AC025580.3 PTPA ATP6V0A1 ASAP3 EGLN3 NEK9
MIR5087 HNRNPL BCL3 AC007993.2 TRIM14 CDK5R1 ESYT3 SENP3 BLOC1S2 ENSG00000105889 EXOSC5 PRKACA GTF3A DIS3L2 CDK5RAP3 ASRGL1 LOC100287290 KIF2A TOR1AIP1 MSTO1 AC026803.2 NOP14 ENSG00000272146 HSF2BP KEAP1
IER3 NUMBL DRC4 ZNRF3-AS1 FBXL17 ZFYVE27 RNVU1-2 PSMC4 LINC03033 TXNDC12 ANKRD65 SMIM2-AS1 RRS1-DT LINC01600 RNU2-2 ENSG00000260608 RBP4 AC091173.1 BTD DOCK1 RREB1 MCL1 ENSG00000230555 TASOR RPS5
PIWIL2 SNHG32 RNVU1-22 SNORD48 GMPR2 VDAC2 TRPV2 SGK2 LINC03140 LINC02166 HYI-AS1 EPB41L4B MIR4727 TM4SF19 PKP2 LIF-AS2 NOSIP ARPC2 EMBP1 SRP19 LEPROTL1 PRAF2 ANKRD29 PTP4A2 TSLIG1
DERL3 ENSG00000182257 SCRIB ENSG00000181222 CD9 ZNF232-AS1 GABPB1 COL7A1 HERC1 MRTO4 SRSF11 LOXL1-AS1 SHKBP1 TAF12 MYH9 TBX2 DNAJC11 OTULIN EPHA2 LINC02901 TNFAIP3 TMEM9 SEC61A2 HLTF CAMK2D
LINC02028 FMR1 EZR PPP1R3D CMBL ENSG00000258790 ENSG00000271857 HEXA SMIM10L2B LIN7B EIF3J-DT LMCD1 USP2-AS1 SIPA1L3 ADGRA3P1 GRN SYNGR4 CASP8 SLC45A1 RNU11 SNF8 LINC-PINT CTU1 UQCRBP2 E2F6
QTGAL PLBD1 EIF3B ARL14EPL CAP1P2 ERVMER34-1 ATG14 GPR89P CNBP MOK PCBP1-AS1 ACYP2 CCDC136 ZFYVE1 WIPF2 C2CD2 PALD1 AL118522.1 NPEPPS EFCAB6-DT ASPH HYI CCDC117 ZCCHC7 TTC23
ENSG00000230882 SPCS2 STIP1 DNAAF5 PGGT1B TRAJ7 SLC43A1 CEP41 RNF13 EBAG9 SMPD2 EPB41 WWTR1 LTBP2 SLX9 ANKRD36BP2 LRRC20 TRAF4 ENSG00000124224 XNDC1N MRFAP1 ME3 SCIRT ENSG00000243024 USP2
SLAMF7 ARHGAP32 MFF-DT EMG1 TGM5 NUP62 ENSG00000229388 PPFIA3 SLC12A2 RBAK-RBAKDN AL592494.2 FAM151B-DT LOC100131496 TKT ENSG00000273269 ENSG00000260729 NNMT ZNF114 CCDC125 RBM26 DHX57 KBTBD2 NUDT16L2P AGPS-DT PKNOX1
AC011510.1 BCL7C TFRC SLC67A1 FOXK2 AKR1E2 MPDU1-AS1 AL122008.1 CSF2 RAE1 IFT81 POLR3K DYNLT4 TRIM59 ENSG00000253669 PEDS1 RASIP1 DNAJA1 TBC1D24 SFT2D3 GPR27 BRDT USP54 CKLF-CMTM1 CNNM1
MAST2 NEFM ITPKA GTF3C6 BMPR2 CD37 ECHDC3 SNX30-DT ACVR1B ESF1 SMAD7 HOMER2 LINC00605 CSNK1E FANCB RASAL2 HDAC2 MTERF2 PDS5A ENSG00000280426 PCSK6 SOD2 TOMM34 HEMK2 REXO2
MACROH2A1 LINC01730 GPLD1 LOC124904048 RPN1 LRRC3-DT DIP2A TOMM40 MIR6827 GCHFR VPS29 SESTD1 ZNF343 DDX1 SHB SNRNP70 TARBP2 GDAP1 TPST2 PIGW UBR4 HNRNPH3 NFE2L1 AC092265.1 RPL3
MR1 RCOR3 LZTR1 TAOK2 ENSG00000168852 LRRK2 TSEN15 ZNF638 RN7SL635P ALKBH5 AEBP2 RUBCN SRCAP-AS1 KRCC1 PPFIBP1 ZSCAN26 CBR1 EPS8 RMP64 MIR584 DNAAF4 TULP2 CARD8-AS1 DNAJA4-DT ENSG00000257830
RNVU1-23 SNHG1 ZFP30 DYM PTPRH SEC23IP TNRC6A SMG1P3 KLHDC2 ACY1 PPA1 CAMK1D KLF6 FTH1 RNF103-CHMP3 EIF4H CCDC88C-DT LOC124905119 NELFE DACT3-AS1 NDFIP1 ENSG00000273299 RHOBTB2 MRPL22 ENSG00000257649
RPTOR SLC7A5P1 ANGPTL4 CNIH1 TRIM39 POLE4 SDHAF1 SNHG20 CNNM4 HSD52 NFE2L2 ATPAF1 C8orf48 SLC7A6OS DDX42 FRAT1 CREB5 INPP4B H2BC14 ENSG00000274086 POGZ G3BP2 NBPF1 ENSG00000260493 IL6
RIC3-DT CELF4 ZNF426 VPS26C FN3K OXCT1 TCAIM ARNT2 MGAT5B RIOK2 FEZ2 HSPG2 ENSG00000267002 TMBIM4 NADK2 SOAT1 LETM2 LOC105369187 ENSG00000270604 NDRG3 ENSG00000235084 AC020910.5 BRME1 NME6 SLFN12L
NPTX1 ZNF318 SLC25A39 C3orf80 ILKAP COASY OTULIN-DT UTP11 MATN1-AS1 ENSG00000214900 INO80E PI4K2B ENSG00000270705 CSTF3-DT BFSP1 AC002310.4 SMIM12 KHDC1 BRK1 QSER1 TEX38 AC104825.1 PMS2 ENSG00000271918 STXBP3
NINJ2-AS1 ZNF510 VEPH1 XYLB EXD2 ETV3 CLK2 ENSG00000163602 ODC1 AC079174.1 LACTB2 RNU6-7 CAV2 SGK1 SP5 AC134043.2 GLUD1 ACTR3C BCL7B TULP3 LINC00327 COMMD10 CDC25B FOCAD-AS1 BIN1
BTBD19 PRKAG2 NDUFV3 RPL37 ENSG00000254678 PPP2R3C APOL2 HCG9 KSR2 PAFAH1B1 PRRT3-AS1 ENSG00000251209 CALCB CREB3L2 ENSG00000279609 EN2-DT WDR54 FAM169BP NANP METTL8 ENSG00000251003 CNTLN AC009133.2 ENSG00000269139 PPAN
ACVR2A MED15 HESX1 IL5 RNF34 IKZF3 LINC02955 SHTN1 PPIA JAK2 ITGB1 STX4 SPAG4 TRPM4 ARFGEF1-DT C1orf198 OSCP1 KIF18B CHML RF02164 FHAD1 AC097724.1 PON2 LOC390332 SNORD70
SECISBP2 STK32C WSB2 CHMP3 TIMMDC1 ABCC2 PTCD1 ARMC5 ENSG00000277269 AC078802.1 THAP7-AS1 XRRA1 DDX50 GNL1 KCNK6 DMAC2L MYEOV GFAP TLL2 ENSG00000270876 MAP2K7 ZNF248 SHISAL2A ENSG00000229694 AL136172.1
KCNC3 RNU4-39P PIGL STING1 ITGAM ENSG00000239332 ACY3 AGAP3 METTL5 CAPN12 YES1 CDKN2C SRSF1 EMC1 RHOG ENSG00000258658 TGFB1I1 LOC124900193 NAB2 KRT7 AP000864.1 XDH CEP76 SMAD3-AS1 WDR74
HSPE1-MOB4 PRCC MIR4482 PRPF3 ENSG00000260285 LOC124904890 ABHD17B ABCB7 POLE2 MPHOSPH6 MAPKAP1 AC034102.3 CCDC47 FAM13A AL049780.2 AC092535.4 EEF1AKMT1 DALRD3 MDC1 PSORS1C1 ENSG00000273004 CPM CPSF4 SNORD25 SUGCT
AJUBA HINFP GATM EXD1 PPP4R1 CDK4 PLK1 BTG2 PTMA CYP24A1 TNKS2 NEMP1 ENSG00000280607 AC115618.1 AF106564.1 AC124276.1 POLR3G RO60 MYBBP1A ERMP1 ENSG00000197099 ZNHIT6 C2CD5 YBX2 DUSP6
C11orf68 PC PROSER2-AS1 TNIP1 ENSG00000258082 CCN5 C11orf24 CATSPERE TBC1D20 KRTCAP3 EN2 PRR3 ZNF800 CXCL2 PACSIN1 GPR176-DT CAPN2 LMNA CNOT9 SOCS7 TMCC3 ENSG00000230521 LONRF3 PRELID3A MYL6B
PNPO TTC39A TMEM106B TOMM20 EBF2 FYCO1 VAMP1 MSH5-SAPCD1 QRFPR CDIN1 SLC25A37 WDR33 NUMA1 MGAT1 EPM2AIP1 PDIA5 RPS11 LINC03052 RBBP4 SYCE2 CTSB SEC14L4 CD6 FABP5P3 PPM1B
OXSM SMARCD3 SRSF5 EMC1-AS1 ZNF574 FAABTP CHD7 AL844908.2 CCDC126 TNFRSF10C AIMP2 DIS3L SPOP AK7 AL589843.1 PURA CNOT2 LEFTY1 HSD17B6 RNU6ATAC ZNF30 C1orf74 KRTAP4-9 CHAF1A ENSG00000226856
IL4I1 ENSG00000243501 LINC00467 LINC00629 AC013553.3 NEK3 GCDH EFCAB6 KRTAP2-3 ADORA1 PRKCH ANKS1B TADA2A NADK ACSM3 AL158152.2 STAT1 ENSG00000250692 KCTD10 C16orf95-DT PDX1 ZNF22-AS1 ALKBH2 DLGAP4 PUF60
CFDP1 IKBKB-DT DMAP1 FANCL KIAA0232 MTA2 AKR1A1 ENSG00000260156 LINC01291 NUP93 RGMB-AS1 AL451085.1 HMGB3P22 CKLF STARD7 SEC61A1 RPH3AL ING5 ANGPTL6 MTCL1 RAD51C KRTAP2-4 MAPDA MBOAT2 ENSG00000280132
ENSG00000249540 PIK3CB ENSG00000270919 TSACC SLC25A13 FAM76A PLPP4 ZFR OTUD5 SFMBT1 KRT10-AS1 AC008572.1 AC100793.2 ZNF785 IMPACT TASOR2 PNRC2 ZNF764 CABLES1 HPCAL1 CDCA7L ETV7 MNS1 ARFRP1 CCNJ
TCF25 VHL RIBC2 LOC124902629 SSR3 SCAT8 ULBP2 TCHP ELOVL1 MANBAL ENSG00000241990 RBM43 ENSG00000223745 MAD1L1 AC021491.1 ZNF320 SYTL3 SLC12A6 PPP5C WWC1 MGA ENSG00000234946 GUSB IQCN TXNDC15
FAM151B HSPE1 ZMYND8 GLO1 ENSG00000232298 ENSG00000279140 ATP5MC2 ENSG00000273154 GTPBP8 AC026691.1 TTC28 LINC01124 ENSG00000174840 TMED2 INO80 B4GALT1 ISLR2 TTC39B AC022364.1 TOLLIP LINC02532 ENSG00000272459 DEUP1 TIMM9 CHEK1
DDX31 CLTB EZH2 LOC100996437 ATP5MF-PTCD1 RDH10-AS1 AC118754.2 ATF5 FOXK1 ENSG00000267280 MCMDC2 AC005746.2 SRP14-DT MSH5 CDK10 AC108002.1 OIP5-AS1 NIPA1 MRPS27 QNG1 RNU6-8 AL132642.1 TBX6 HENMT1 PSMD7
SP140L PHF20 ENSG00000225850 ZBTB17 GAREM2 GRK4 AC023509.3 WDR1 CBX1 CASP2 RNF212 LINC01732 UBASH3B RIC3 SEPTIN7P1 LRRC8D FBXL18 RNF130 PUM2 ABHD5 CPVL DNLZ MIR4674 ADNP CYP2T1P
SNORD35A ENSG00000236514 KIF17 CC2D1A PATL1 WDR76 CPNE2 ENSG00000276302 SDAD1P1 NPRL2 TGOLN2

Factor: KDM5D (lysine demethylase 5D)
